Factor: MRG15 (MORF-related gene 15)
Species: Drosophila melanogaster
Database: GTRD 18.06
Method: at least one ChIP-seq meta-cluster of the factor in the promoter, -1000 to +100 bp from the transcription start site

Bound genes (565):
a6, Abi, abo, Acox57D-p, Afti, ago, Agpat3, akirin, Alg11, alien, alpha-Catr, alpha-Man-Ib, alphaSnap, Ankrd49, AnxB9, Aptx, Arf1, Arl5, armi, Art8, arx, ash1, Asph, AspRS-m, asRNA:CR11538,
asRNA:CR44019, asRNA:CR44381, asRNA:CR45160, asRNA:CR45341, asRNA:CR45912, asRNA:CR45928, asRNA:CR45969, asRNA:CR46029, Atat, Atg16, ATPCL, barc, betaCOP, betaTub56D, BigH1, bin3, botv, bsk, bug, Bug22, BuGZ, Cad87A, car, Cat, Ccm3,
CenB1A, Cenp-C, CG10139, CG10151, CG1024, CG10584, CG10859, CG1105, CG11052, CG11333, CG11334, CG11456, CG11537, CG11563, CG11617, CG11756, CG12016, CG12384, CG1275, CG12783, CG12849, CG1307, CG13326, CG13531, CG1354,
CG13599, CG1360, CG13690, CG13698, CG13742, CG13807, CG13919, CG14005, CG14036, CG1416, CG14220, CG14285, CG14478, CG14641, CG14667, CG15117, CG15141, CG15362, CG15528, CG15535, CG16812, CG16888, CG17078, CG17593, CG17681,
CG17841, CG18048, CG18659, CG18661, CG1998, CG2614, CG2921, CG2991, CG30016, CG30091, CG30108, CG3085, CG3104, CG3107, CG31125, CG31321, CG31510, CG31548, CG3163, CG31776, CG31937, CG3198, CG32066, CG32161, CG32202,
CG32263, CG32276, CG32452, CG32679, CG32856, CG33169, CG33170, CG33514, CG33523, CG3358, CG3402, CG34117, CG34164, CG34250, CG34308, CG3436, CG3437, CG40191, CG4042, CG42496, CG42697, CG42724, CG4440, CG4537, CG4592,
CG4619, CG46311, CG4970, CG4972, CG5003, CG5033, CG5098, CG5276, CG5498, CG5510, CG5757, CG5776, CG6005, CG6144, CG6153, CG6583, CG6664, CG6695, CG6966, CG7044, CG7133, CG7166, CG7215, CG7386, CG7430,
CG7453, CG7564, CG7692, CG7728, CG7745, CG7747, CG7879, CG7966, CG7997, CG8032, CG8067, CG8097, CG8132, CG8188, CG8230, CG8312, CG8500, CG8668, CG8673, CG8675, CG8839, CG8841, CG8860, CG9166, CG9231,
CG9471, CG9667, CG9705, CG9849, chif, Chrac-16, Cip4, Cisd2, cmb, CNBP, cnn, Cog2, coil, cold, Cont, conv, Cortactin, COX7CL, CR43142, CR43158, Crag, crol, crp, CSN1b, Csp,
CtBP, CtsL1, cuff, Cul1, CycG, CycT, Cyp9f2, Cyt-c1, da, Dap160, Ddx1, Deaf1, dgrn, Dh44, Diap2, didum, Dis3, Dis3l2, DnaJ-H, DNAlig1, dnd, Dnz1, Dp1, Dpm2, dpr19,
eff, eIF4E6, EMC1, EMC6, Eno, Exn, exu, Fadd, FBgn0036660, FBgn0038639, FBgn0052226, FBgn0261014, Fibp, Fim, Fitm, Fkbp59, fl(2)d, fy, galla-1, GatC, Gfat2, GIIIspla2, glo, Gmppa, Golgin97,
Grip71, Grip84, Gtpx, Hat1, HBS1, HINT1, Hipk, His-Psi:CR33805, hiw, hob, Hrb98DE, Hsp83, htt, Hydr1, Hyls1, Ice1, idc, if, IKKepsilon, Incenp, INPP5E, IPIP, Irbp, IscU, jb,
JhI-21, jvl, Kap-alpha3, kay, Kdm4B, kipf, Klp64D, krz, kud, l(2)37Cd, l(2)gd1, l(3)04053, l(3)05822, l(3)07882, lark, Las, LBR, lncRNA:CR32368, lncRNA:CR42549, lncRNA:CR44092, lncRNA:CR44294, lncRNA:CR44392, lncRNA:CR44536, lncRNA:CR44826, lncRNA:CR44991,
lncRNA:CR45215, lncRNA:CR45221, lncRNA:CR45324, Lrrk, Lsd-1, Mapmodulin, mats, MCPH1, MED17, Meics, Membrin, MEP-1, mi, mip120, mir-3645, mir-4977, mir-9384, Mitofilin, Mlc-c, mld, mle, mms4, mon2, Mov10, mri,
mRpL16, mRpL17, mRpL24, mRpL37, mRpL46, mRpL55, mRpS11, mRpS18A, mrva, MsrA, MtnA, mtsh, mu2, muc, mura, Myo31DF, Nab2, nac, NANS, Nct, ND-B14, Nedd4, Nmnat, Non1, Nrx-1,
Nrx-IV, Ns1, NtR, Nup133, Nup205, Osbp, p, pad, Paip2, Pak, PAPLA1, Pbp95, Pde11, Pdss2, pea, pelo, PGAP2, PGRP-LD, pico, Pif1A, Pif1B, PIG-A, PIG-L, PIG-N, PIG-P,
Pih1D1, pira, Pis, pit, Pka-C1, Pka-R2, Pkc98E, Pli, pll, Pmi, PNUTS, PolD1, PolD3, PolG2, Polr2J, Polr3E, POSH, Ppat-Dpck, Ppcdc, Prosalpha5, Prosbeta2, Prp39, Prx5, PSMG1, Ptp61F,
Ptpmeg, Pus10, qm, Rab14, Rab39, Rab3GAP1, RAF2, RanBPM, Rassf, Rbsn-5, rec, Rev1, RfC38, rgr, Rheb, RhoGAP100F, RhoGAP54D, Rm62, RNASEK, RNaseZ, robls54B, Rop, Ror, RPA1, Rpe,
RpL24-like, RpL6, RpLP0, Rpn13, Rpn6, Rpp25, RpS25, RpS27, Rrp5, RtGEF, Rtnl1, SamDC, san, Sap-r, SCAR, scaRNA:MeU5-C46, scf, Scgalpha, Schip1, scramb2, SdhC, Sec16, Sec61gamma, SelT, Set2,
Sfmbt, Shc, sick, Sirt2, skd, smo, Sms, Snap29, snoRNA:229, snoRNA:Edc3-a, snoRNA:Me18S-A469, snoRNA:Me28S-C3420a, snoRNA:Psi18S-1854a, snoRNA:Psi28S-1135a, snoRNA:Psi28S-1135b, snoRNA:Psi28S-1135c, snoRNA:Psi28S-1135d, snoRNA:Psi28S-1135e, Snrk, Socs36E, Spase22-23, spdi, spn-B, Spn88Eb, Spt20,
Srp14, Srp19, ssh, Stam, Sting, su(Hw), Su(var)2-HP2, Syb, Sym, tacc, tamo, Tango11, Tango6, Tcs5, Tcs6, Tctp, thoc7, Tmem18, TMEM216, Tmep, Tnks, Tnpo-SR, Tpc1, Tpst, Trap1,
trem, Trissin, Trm7-34, Trmt61, tRNA:Trp-CCA-2-2, Try29F, Ttc19, TTLL5, Tusp, tweek, twf, Uba2, Ubc2, udd, Uev1A, Ufd4, Ugt36A1, Uhg7, und, UQCR-C1, UQCR-C2, Usp10, Usp47, ValRS, Vha13,
Vha26, vir, Vps13, Vps39, Vps45, vsg, Vsp37A, wmd, wrd, wts, yata, yip2, Ype, Ythdf, Zcchc7
